GO term: protein binding involved in heterotypic cell-cell adhesion
Species: Sus scrofa
Database: Gene Ontology annotations
Description: Binding to a protein or protein complex contributing to the adhesion of two different types of cells.
Identifier: GO:0086080
Parent terms: is a cell-cell adhesion mediator activity
Aspect: molecular function
Evidence codes: IEA electronic annotation

Genes annotated directly (1):
- GLDN (gliomedin): enables, IEA
